Organism: Sus scrofa
Source: Gene Ontology annotations
Aspect: molecular function
Evidence codes: IEA electronic annotation

Genes annotated directly (3):
- ST3GAL4 (ST3 beta-galactoside alpha-2,3-sialyltransferase 4): enables, IEA
- ST3GAL2 (ST3 beta-galactoside alpha-2,3-sialyltransferase 2): enables, IEA
- ST3GAL1 (ST3 beta-galactoside alpha-2,3-sialyltransferase 1): enables, IEA

GO term: beta-D-galactosyl-(1->3)-N-acetyl-beta-D-galactosaminide alpha-2,3- sialyltransferase activity
Catalysis of the reaction: beta-D-galactosyl-(1->3)-N-acetyl-beta-D-galactosaminyl derivative + CMP-N-acetyl-beta-neuraminate = N-acetyl-alpha-neuraminyl-(2->3)-beta-D-galactosyl-(1->3)-N-acetyl-beta-D-galactosaminyl derivative + CMP + H+.
Identifier: GO:0047288
Synonyms: monosialoganglioside sialyltransferase
Parent terms: is a sialyltransferase activity
